BAZ2A (bromodomain adjacent to zinc finger domain 2A)
Homo sapiens, ChEA3 tissue library, upper GI

Content: genes co-expressed with the factor in samples of this tissue

Co-expressed genes (300):
ATP2A2, POLR2A, ILRUN, DIAPH1, MMP14, EIF4G2, CNOT1, NHSL3, IQGAP1, UBQLN1, GANAB, ATP1A1, APH1A, IRAK1, MYBBP1A, POM121, PRRC2A, EEF2, FASN, ITGB4, DLST, CAPN1, EIF4G1, LASP1, ANKRD52,
CCAR2, LAMA5, USP32P3, SRCAP, GTF2IP4, AP2B1, RAPGEF1, RP11-274B21.4, AGRN, LGALS3BP, P4HB, MICALL1, MYH9, CCDC71, EIF3B, ADAR, LMNB1, RPS6KA4, MYOF, AMBRA1, PRRC2B, ARTN, RAI1, CS, TRRAP,
PDIA3, ARF3, HELZ2, SEC16A, HTATIP2, NUP188, TDRD7, HSFX1, PACSIN3, PLCB3, EIF3C, MINK1, DNASE1L1, PKM, RANGAP1, ZC3H7B, NDOR1, EIF4H, TTLL12, YWHAG, ARHGEF11, RABL6, PCNX3, KDM2A, COL17A1,
PKDREJ, CLPTM1, OAS3, TSSK6, YBX1, TP53TG5, SUN1, AC090945.1, ADGRG1, MTSS2, GCN1, EGFR, SLC39A14, KLK6, SCD, FLII, SRC, XPOT, SLC7A1, FERMT1, MFN2, PRPS1P2, AC011290.5, PADI3, ACACA,
DAB2IP, ISY1-RAB43, FOXM1, RAVER1, ACTN4, HDLBP, MAPRE1, ALG1L6P, UNC13D, MTCL2, MPRIP, SENP3, RXRA, ENTPD7, SREBF2, SMG5, MSN, TVP23C-CDRT4, RUSF1, ESRP1, SUMF2, RP11-598P20.3, G6PD, RPN2, INHA,
TAF6, SACK1H, ESPL1, HDGF, ARHGEF34P, DARS2, GEMIN8P4, RP11-262H14.5, LPCAT1, GTF2IP5, PTPRF, ARFGEF2, CAPRIN1, NPLOC4, AHCY, PRPF8, SSTR5, B4GALT5, SNRNP200, TEX261, RP11-500M8.7, GARS1, BNC1, SEPTIN9, EWSR1,
ACSL3, CD44, PRAG1, C1QL4, AC002985.3, RP11-5P18.10, RP11-603B24.2, USP18, PPP6R1, SURF4, PSPHP1, TMEM250, FLNB, ANXA11, ALDOA, KCNJ5-AS1, SLC7A8, RP5-961K14.1, UGT1A3, PITRM1, SUPT6H, MTOR, CYP2F2P, BNIP3P11, SAPCD2,
HOXD11, PRKDC, SF3B3, RPS2P5, NUP210, CDC25B, TIGD3, IARS1, BAIAP2L1, CDH3, RP13-39P12.2, PCNPP1, HEATR1, EYA2, SMAD3, RFWD3, ITPRID2, U2AF2, ALX4, MOGS, ANXA2P1, SLC1A5, RP4-730K3.3, ELF4, FAM53A,
VAX2, GUCD1, PPP1R26, HNRNPA1P59, SLC39A1, VAV2, SLC25A5P5, WNT7B, GJA3, NCAPD2, KDM5D, MT-CO1, DNAJC5, NACC1, AC018641.7, LMNA, PABPC1, IARS2, DPP7, HOXD12, NEK2P4, ATXN2L, DUSP5P1, PCYT1A, STAT1,
SRP9P1, PLEC, TLX1, TXNDC11, PAX7, ULBP3, TSSK5P, APP, SLC25A5P1, MTX1LP, ITGA6, SLC38A10, NSUN2, PPIAP9, VDR, ABHD17AP4, AARS1, RP11-989E6.13, LRPPRC, SLC9A3P2, TTC7A, RCC2, VAPB, RP11-565P22.6, EIF3A,
VOPP1, YTHDF1, TBC1D2, ATN1, LRRN4, TRAF3, SH2D5, IPO7, CHMP4B, EIF5A, FAM201B, TPD52L2, MROH6, CLPTM1L, ZNF572, GTF2I, CHD8, GSR, GRHL2, RNPEP, HNRNPK, MYBL2, LLGL1, STEAP3, CRYBB2,
NDST1, RALGDS, RPL9P29, EDEM1, CENPB, RHOD, UGT1A2P, NUTM2G, RPL7A, GOLGA8K, HMX1, EEF1A2, KRT8P32, UGT1A6, MTMR8, USP9Y, LARP4B, IGF2R, LHX3, FURIN, HMGA1, EPHB4, WNT3A, RP11-529F4.1, NLRC5
